Phenotype: short basicranium
Species: Mus musculus
Database: Mouse Genome Informatics, Mammalian Phenotype annotations of single-gene genotypes
Description: decreased length of the anterior and/or posterior portions of the skull base
Identifier: MP:0030420
Synonyms: decreased cranial base length; reduced cranial base length; short cranial base; short skull base
Parent terms: is a abnormal basicranium morphology

Genes whose perturbation gives this phenotype (10):
- Acan (aggrecan): Acan<cmd>/Acan<cmd>
- Arl6 (ADP-ribosylation factor-like 6): Arl6<tm2Vcs>/Arl6<tm2Vcs> PMID:27170093
- B3glct (beta-3-glucosyltransferase): B3glct<tm1.2Nari>/B3glct<tm1.2Nari> PMID:31600785
- Bcl11b (B cell leukemia/lymphoma 11B): Bcl11b<m1Jpk>/Bcl11b<tm1Jpk> PMID:23727454
- Fgfr2 (fibroblast growth factor receptor 2): Fgfr2<tm4Lni>/Fgfr2<tm4Lni> PMID:15316116; Fgfr2<tm3.1Cxd>/Fgfr2<+> PMID:18242159
- Fgfr3 (fibroblast growth factor receptor 3): Fgfr3<tm3.1Cxd>/Fgfr3<tm3.1Cxd> PMID:10587515; Fgfr3<tm5.1Cxd>/Fgfr3<+> PMID:11181569; Fgfr3<tm1Llm>/Fgfr3<+> PMID:19073250; 1 more
- Foxc1 (forkhead box C1): Foxc1<ch>/Foxc1<ch>
- Hapln1 (hyaluronan and proteoglycan link protein 1): Hapln1<tm1Nid>/Hapln1<tm1Nid> PMID:9988279
- Ltbp3 (latent transforming growth factor beta binding protein 3): Ltbp3<tm1Bdvc>/Ltbp3<tm1Bdvc> PMID:11790802
- Src (src proto-oncogene, non-receptor tyrosine kinase): Src<inl>/Src<inl> PMID:26464974
